Organism: Homo sapiens
Source: ChEA3 tissue library, retina
Content: genes co-expressed with the factor in samples of this tissue

Co-expressed genes (300):
RP11-410C4.1, OR4E1, OR7E96P, RP11-719N22.1, DLGAP5P1, OR7E145P, RPL23AP54, OR4A9P, CTD-2272G21.3, RP11-33E15.1, RP11-108F14.1, OR52N1, RP5-1100E15.4, ALOX15P2, OR7E83P, CTD-2535P7.2, OR5M13P, OR2G1P, OR4K11P, AC019185.3, OR52D1, RPL7L1P4, CCER1, RP11-274E7.1, RBMY1HP,
MTCO1P18, UGT2B27P, RP11-505K1.1, RP11-600G3.1, RP11-282M16.1, MTCO2P7, RP11-632K21.7, OR4F7P, RPS29P24, RP11-186O14.7, AC104076.2, AC112229.1, RP11-480G7.3, RP1-229K20.9, KIF18BP1, CYP2C44, OR7G2, OR8D1, HSD3BP2, MRPS33P4, OR4C10P, RP11-344L13.1, OR51F4P, RP11-986E7.2, AC012078.2,
CTD-2593A12.2, OR4A10P, CMA1, RP11-322A17.3, AC092580.2, IGHVIII-2-1, IGHVIII-5-2, IGKV3-31, IGKV3-34, MTCYBP6, OFD1P18Y, RP11-317O24.3, RP11-38O23.7, RP11-802H3.1, UBL5P1, USP9YP27, AC006133.7, RP11-25J3.2, TAAR7P, SERPINA7P1, CTD-2647E9.1, SPAM1, OR52X1P, RP11-229C3.4, TMT1AP1,
RP11-76E17.1, AE000660.21, CTD-3073N11.7, RP11-133L14.2, RP11-19P22.2, TRAPPC2P8, TPM3P6, AC007322.7, AC009947.2, MTND1P1, RP11-379I19.2, TRAPPC2P5, IGKV2D-18, SLC5A4P1, MTND1P24, AC006326.3, NDUFS5P6, OR11H1, RP11-597K23.1, CTD-2206N4.5, RP11-313E19.1, ABC13-48559800H2.2, ACTR3BP6, CH17-60O17.4, IGHV3-75,
OR5T3, RP11-157F24.1, RP11-417P24.1, RPL31P53, RPL23P11, ELOCP18, MRPL57P1, AC063976.1, REREP2Y, CXorf66, OR51S1, PRR21, FRG2GP, RBMY2KP, RP11-993B23.1, RP11-776A13.2, TRIM48, KIR2DL5B, AC006366.3, ELOCP17, OR2M5, RP11-45D17.1, VN1R31P, TOMM22P4, TXNP2,
OR56A3, RP4-592A1.4, RP11-710N8.3, OR2G3, OR6C71P, RAB9AP2, RP11-467N20.8, AC017019.1, CST2P1, RP13-177J6.1, RP13-177J6.2, OR4A8, AC104843.4, OR52R1, SLC25A15P1, AC005255.5, AC132479.4, OR5T1, GAPDHP34, RP11-696F10.1, CYP4F34P, USP9YP9, SSX7, TRAJ59, TRAV11,
UBQLN1P1, SMARCE1P2, KIR2DS1, CDY18P, RP11-812E19.12, RP11-362I1.2, ELOCP11, ELOCP16, CDY1B, CLUHP1, RP11-134C1.1, DEFA7P, RP11-716D19.1, SIRPD, OR6K4P, MTCO3P28, RP11-404F10.6, RP11-463J7.3, AC016991.1, RP1-202I21.3, RP11-424E7.5, CDY15P, OR7E86P, RP6-29D12.2, HMGB1P30,
USP17L5, OR4K14, IGHVII-22-1, RPL18AP17, IGHVII-65-1, OR52M2P, KIR3DS1, RP11-790I12.3, IGHV3OR16-7, RP11-669M2.2, IGKV2D-14, RP11-829H16.1, ATP5MGP7, OR7G1, MED6P1, RP13-643D4.1, WBP1LP10, AC018880.2, OR8U8, OR5BL1P, RP11-101P17.14, CTB-161J7.2, TP53TG3E, OR2AM1P, RBMY3AP,
OR11H3P, OR10Z1, RP11-323C15.1, PRSS59P, HSPA8P17, TRBV5-1, OR4A44P, RP11-384D10.1, RP3-407E4.3, BPIFB6, RPL23AP41, NARS1P2, IGKV3OR2-5, RP11-360K13.2, OR8G7P, OR7E4P, IGHV7-40, OR4R1P, ELL2P2, RP11-185H22.1, ECM1P2, OR52J2P, OR5BJ1P, OR8K3, OR5D17P,
RP11-134N8.2, RPL7AP13, OR9L1P, PDX1, RP11-113D19.9, IGHV3OR16-12, RP11-1060J15.5, OR52A4P, RP11-111A24.1, CH17-60O17.6, LL22NC03-23C6.12, PTCD2P1, RP11-962G15.2, TRAV22, AHCYP3, CTD-3107M8.1, CYP2AC1P, KIR2DP1, OR9G4, RP11-61D1.2, OR52E7P, TSPY10, OR56A1, IGKV2D-26, OR51F2,
AC092421.1, XXYAC-YM21GA2.1, OR4E2, RPL23AP85, RP11-90K18.1, OR6C3, OR10G5P, HBBP1, MTND2P2, RP11-104D21.1, RP11-75N20.2, KIR2DS3, OR14J1, BNIP3P6, RP11-793L10.1, TRAV26-2, OR2W1, AC062016.2, RP1-59B16.1, ACTR3BP5, C1QBPP1, AC092013.1, TMEM247, OR4A40P, RP11-118B18.3,
FAM170B, RP11-1058G23.1, KRTAP13-6P, OR4A4P, CTD-3051L14.13, MRPL15P1, RP11-56P9.11, OR11K2P, LCE1C, RP11-597A11.3, RP11-810F22.1, OR1A2, RPS4XP9, TRGV3, RP11-345I18.6, DEFB132, RP11-154D9.1, TRAV1-1, PABPC1P13, RP11-44F14.4, OR5M4P, HNRNPA1P74, OR5M10, RP11-618I10.4, OR1L3

Transcription factor: HSFY1 (heat shock transcription factor Y-linked 1)
